Organism: Mus musculus
Source: miEAA, miRTarBase mature

microRNAs (1):
- mmu-miR-667-3p

microRNA set: Tceal3
